GO term: racemase and epimerase activity, acting on carbohydrates and derivatives
Species: Rattus norvegicus
Database: Gene Ontology annotations
Description: Catalysis of a reaction that alters the configuration of one or more chiral centers in a carbohydrate molecule.
Identifier: GO:0016857
Parent terms: is a racemase and epimerase activity
Child terms with annotated genes: UDP-N-acetylglucosamine 4-epimerase activity (1); UDP-glucose 4-epimerase activity (1); aldose 1-epimerase activity (1); D-ribulose-phosphate 3-epimerase activity (1); UDP-N-acetylglucosamine 2-epimerase activity (1); L-fucose mutarotase activity (1); heparosan-N-sulfate-glucuronate 5-epimerase activity (1); chondroitin-glucuronate 5-epimerase activity (2); GDP-mannose 3,5-epimerase activity (1); glucose-6-phosphate 1-epimerase activity (1); N-acylglucosamine 2-epimerase activity (1)
Aspect: molecular function
Evidence codes: IBA biological aspect of ancestor; IEA electronic annotation; ISO sequence orthology; ISS sequence or structural similarity

Genes annotated directly (5):
- Galm (galactose mutarotase): enables, IEA
- Gpi (glucose-6-phosphate isomerase): enables, ISS
- Fuom (fucose mutarotase): enables, IBA; IEA; ISO
- Glce (glucuronic acid epimerase): enables, IEA; ISO
- Rpe (ribulose-5-phosphate-3-epimerase): enables, IEA

Further genes annotated to more specific terms (6):
Dse, Dsel, Gale, Gfus, Gne, Renbp
